Organism: Homo sapiens
Source: Probes & Drugs

Targets (4):
- F10 (coagulation factor X): biochemical pActivity 6.85
- PLAU (plasminogen activator, urokinase): biochemical pActivity 7.51
- F2 (coagulation factor II, thrombin): biochemical pActivity 5.92
- PRSS1 (serine protease 1): biochemical pActivity 6.89

Compound: PD005438
